negative regulation of secretion (GO:0051048)
Mus musculus, miEAA, GO Annotations indirect mature

microRNAs (3):
mmu-miR-301b-3p mmu-miR-22-3p mmu-miR-19b-3p
